Epilepsy, Tonic-Clonic, Symptomatic
Homo sapiens, DisGeNET, all sources

UMLS: C0751119
Class: Disease or Syndrome

Score 0.3 or more (10):
- BCHE (butyrylcholinesterase)
- BDNF (brain derived neurotrophic factor)
- CYP2D6 (cytochrome P450 family 2 subfamily D member 6 (gene/pseudogene))
- HBEGF (heparin binding EGF like growth factor)
- FGF2 (fibroblast growth factor 2)
- NGF (nerve growth factor)
- NTF3 (neurotrophin 3)
- OXT (oxytocin/neurophysin I prepropeptide)
- POMC (proopiomelanocortin)
- NES (nestin)
